Set: regulation of cell cycle (GO:0051726)
Species: Caenorhabditis elegans
Database: WormEnrichr library GO Biological Process GeneRIF Predicted zscore
Set type: genes predicted for the term from their co-expression with genes already linked to it

Genes (200):
cpg-1 ifet-1 ima-2 lin-54 F56C9.10 puf-7 npp-3 cdc-48.1 dnsn-1 zen-4 dog-1 sep-1 mre-11 T24D1.2 sqv-5 tbc-2 hira-1 gsox-1 mcm-3 efl-1 xnd-1 mcm-2 trcs-2 scc-1 rcor-1
puf-10 rif-1.1 Y48G1C.8 ubr-5 picc-1 meg-3 wee-1.3 maph-1.2 samp-1 crml-1 F46B6.5 orc-4 cye-1 npp-14 gla-3 ect-2 ced-9 apr-1 egg-6 W06B4.1 mat-1 rict-1 memi-1 deps-1 athp-1
smc-4 meg-1 ani-1 orc-1 Y77E11A.7 tlk-1 gls-1 cdc-25.1 R119.1 hda-1 puf-11 meg-4 larp-5 rga-3 F33E11.3 F23D12.2 F31F6.1 klp-19 mex-1 npp-7 sup-17 C08F8.3 cbd-1 C50E3.5 usip-1
hcp-1 C50B6.3 cyk-4 lotr-1 ntl-2.2 lin-36 egg-3 lex-1 gld-3 efa-6 pole-1 rsa-2 mel-28 par-3 nos-3 daf-18 puf-3 mcm-7 mcm-10 gld-4 drp-1 puf-6 C06A1.4 wago-4 snpc-4
lat-1 hsr-9 W04A8.6 mex-5 acs-13 C49F5.6 gon-14 pold-1 ced-3 let-711 nemp-1 T07C4.3 wago-1 K12D12.5 unc-71 pup-2 act-2 memi-3 gon-4 F31F6.2 ergo-1 F31F6.3 zyg-9 spn-4 plk-1
glp-1 hcp-4 H04D03.2 cgh-1 Y43E12A.3 tpxl-1 D1044.6 T19B4.5 pig-1 mes-1 pgap-1 cdt-2 nos-1 zwl-1 srgp-1 nmy-2 rme-2 cpb-3 nefr-1 isw-1 smc-6 mrp-4 pqn-59 kin-4 ulp-2
imb-2 dgtr-1 puf-5 Y57A10A.31 lem-3 rnp-8 spd-2 citk-2 spt-16 egg-1 icp-1 npp-8 F26G1.1 K09E3.7 zyg-12 chs-1 mbtr-1 xpo-1 mip-2 meg-2 gld-1 hpo-40 nasp-2 dna-2 clk-2
sumv-1 top-2 sel-5 sun-1 npp-10 zif-1 him-1 memi-2 mcm-4 sur-2 rmh-1 F19B10.5 msh-6 oops-1 tim-1 C50F2.2 rnr-1 Y53F4B.9 hrde-1 wdr-5.3 C27D9.1 mes-4 drsh-1 npp-9 brf-1
